microRNA set: collagen receptor activity (GO:0038064)
Species: Homo sapiens
Database: miEAA, GO Annotations indirect mature

microRNAs (164):
hsa-miR-103a-3p hsa-miR-106a-5p hsa-miR-106b-5p hsa-miR-107 hsa-miR-1247-3p hsa-miR-1255a hsa-miR-1255b-5p hsa-miR-1285-3p hsa-miR-1291 hsa-miR-1293 hsa-miR-1297 hsa-miR-1321 hsa-miR-135b-3p hsa-miR-1468-3p hsa-miR-149-3p hsa-miR-15a-5p hsa-miR-15b-5p hsa-miR-16-5p hsa-miR-17-5p hsa-miR-1827 hsa-miR-186-3p hsa-miR-18a-5p hsa-miR-18b-5p hsa-miR-195-5p hsa-miR-196a-3p
hsa-miR-1976 hsa-miR-19a-3p hsa-miR-19b-3p hsa-miR-20a-5p hsa-miR-20b-5p hsa-miR-2278 hsa-miR-2682-5p hsa-miR-26a-5p hsa-miR-26b-5p hsa-miR-296-5p hsa-miR-29a-3p hsa-miR-302a-3p hsa-miR-302b-3p hsa-miR-302c-3p hsa-miR-302d-3p hsa-miR-302e hsa-miR-30a-5p hsa-miR-3121-5p hsa-miR-3162-5p hsa-miR-3187-5p hsa-miR-335-5p hsa-miR-345-3p hsa-miR-34a-5p hsa-miR-34b-5p hsa-miR-34c-5p
hsa-miR-3612 hsa-miR-363-5p hsa-miR-371a-5p hsa-miR-371b-5p hsa-miR-372-3p hsa-miR-372-5p hsa-miR-373-3p hsa-miR-373-5p hsa-miR-374b-3p hsa-miR-378g hsa-miR-3919 hsa-miR-424-5p hsa-miR-4279 hsa-miR-4302 hsa-miR-432-3p hsa-miR-4465 hsa-miR-4468 hsa-miR-4483 hsa-miR-4486 hsa-miR-449a hsa-miR-449b-5p hsa-miR-449c-5p hsa-miR-4506 hsa-miR-451b hsa-miR-4524a-5p
hsa-miR-4524b-5p hsa-miR-4539 hsa-miR-4680-5p hsa-miR-4694-5p hsa-miR-4720-3p hsa-miR-4722-3p hsa-miR-4728-5p hsa-miR-4732-5p hsa-miR-4735-3p hsa-miR-4739 hsa-miR-4740-3p hsa-miR-4756-5p hsa-miR-4804-3p hsa-miR-497-5p hsa-miR-5001-3p hsa-miR-5004-3p hsa-miR-503-5p hsa-miR-508-5p hsa-miR-513c-5p hsa-miR-514b-5p hsa-miR-5189-5p hsa-miR-519d-3p hsa-miR-520a-3p hsa-miR-520b-3p hsa-miR-520c-3p
hsa-miR-520d-3p hsa-miR-520e-3p hsa-miR-520f-3p hsa-miR-526b-3p hsa-miR-539-5p hsa-miR-548ac hsa-miR-548aj-5p hsa-miR-548aw hsa-miR-548az-5p hsa-miR-548bb-3p hsa-miR-548d-3p hsa-miR-548f-5p hsa-miR-548g-5p hsa-miR-548h-3p hsa-miR-548n hsa-miR-548t-5p hsa-miR-548x-5p hsa-miR-548z hsa-miR-5680 hsa-miR-5701 hsa-miR-574-5p hsa-miR-580-3p hsa-miR-612 hsa-miR-616-5p hsa-miR-636
hsa-miR-646 hsa-miR-649 hsa-miR-6499-3p hsa-miR-650 hsa-miR-6513-3p hsa-miR-6724-5p hsa-miR-6727-3p hsa-miR-6732-5p hsa-miR-6736-3p hsa-miR-6744-5p hsa-miR-6745 hsa-miR-6747-3p hsa-miR-6752-5p hsa-miR-6756-5p hsa-miR-6757-5p hsa-miR-6760-5p hsa-miR-6766-5p hsa-miR-6773-5p hsa-miR-6775-3p hsa-miR-6778-3p hsa-miR-6785-5p hsa-miR-6787-3p hsa-miR-6791-3p hsa-miR-6828-5p hsa-miR-6829-3p
hsa-miR-6832-5p hsa-miR-6836-3p hsa-miR-6838-5p hsa-miR-6842-5p hsa-miR-6860 hsa-miR-6867-5p hsa-miR-6883-5p hsa-miR-6885-3p hsa-miR-7110-5p hsa-miR-7976 hsa-miR-8062 hsa-miR-873-5p hsa-miR-891b hsa-miR-93-5p
